abnormal dna methylation
Mus musculus (genes given as human orthologs), Harmonizome dataset MPO Gene-Phenotype Associations

any anomaly in the covalent transfer of a methyl group to either N-6 of adenine or C-5 or N-4 of cytosine of DNA (Mammalian Phenotype Ontology, MP_0008877)

Link: http://www.informatics.jax.org/searches/Phat.cgi?id=MP:0008877
Set type: phenotype
Association: gene-phenotype associations from phenotyping studies of knockout mice
Measurement: association by various assays depending on phenotype

Genes (32):
AIRN, ASZ1, DNMT1, DNMT3B, DPPA3, EPM2A, GCM2, GNAS, H19, KCNQ1OT1, KMT2B, MAEL, MBD4, MDGA2, MIS18A, MOV10L1, PIWIL2, PLD6, RASGRF1, RNF4, SETD1A, SMCHD1, SNRPN, SP3, TDG,
TDRD9, TDRKH, TSIX, UHRF1, XIST, ZBTB16, ZFP42
